Organism: Homo sapiens
Source: Harmonizome dataset DisGeNET Gene-Disease Associations
Set type: disease
Association: gene-disease associations curated from genetic association studies
Measurement: genetic association by data aggregation from genome-wide association and other genetic association studies

Genes (34):
- ACAN (aggrecan)
- ADAMTSL2 (ADAMTS like 2)
- BCL2 (BCL2 apoptosis regulator)
- CANT1 (calcium activated nucleotidase 1)
- CCN6 (cellular communication network factor 6)
- CD38 (CD38 molecule)
- CHST3 (carbohydrate sulfotransferase 3)
- COL11A1 (collagen type XI alpha 1 chain)
- COL2A1 (collagen type II alpha 1 chain)
- COL9A1 (collagen type IX alpha 1 chain)
- COMP (cartilage oligomeric matrix protein)
- DLL3 (delta like canonical Notch ligand 3)
- FLNA (filamin A)
- FLT1 (fms related receptor tyrosine kinase 1)
- GLB1 (galactosidase beta 1)
- HAPLN1 (hyaluronan and proteoglycan link protein 1)
- HSPG2 (heparan sulfate proteoglycan 2)
- IARS2 (isoleucyl-tRNA synthetase 2, mitochondrial)
- KDR (kinase insert domain receptor)
- MBTPS1 (membrane bound transcription factor peptidase, site 1)
- PANK1 (pantothenate kinase 1)
- PANK2 (pantothenate kinase 2)
- RPL10 (ribosomal protein L10)
- SMARCAL1 (SNF2 related chromatin remodeling annealing helicase 1)
- SOST (sclerostin)
- STX5 (syntaxin 5)
- SULT2A1 (sulfotransferase family 2A member 1)
- TRAPPC2 (trafficking protein particle complex subunit 2)
- TRAPPC2B (trafficking protein particle complex subunit 2B)
- TRAPPC9 (trafficking protein particle complex subunit 9)
- TRPV4 (transient receptor potential cation channel subfamily V member 4)
- VEGFA (vascular endothelial growth factor A)
- ZAP70 (zeta chain of T cell receptor associated protein kinase 70)
- ZNF547 (zinc finger protein 547)

Gene set: Spondyloepiphyseal Dysplasia
Link: https://www.disgenet.org/browser/0/1/0/C1837657
